# HOXD3 (homeobox D3)

Organism: Homo sapiens
Source: ChEA3 tissue library, breast
Content: genes co-expressed with the factor in samples of this tissue

Co-expressed genes (300):
RPL23AP34, MARK2P10, EIF4A2P5, THSD7A, STYXL2, OR2Y1, GPR142, PLCE1P1, FTLP4, TEX13C, CICP11, WFDC1, NPHS2, SAGE3P, RPL12P43, VSIG8, FAM90A25P, RP3-380C13.2, SLC5A9, TCP10L2, RP11-655M14.14, OLIG2, GAL3ST3, CTC-457E21.7, RP11-622C24.1,
RP11-413E6.2, OR52B3P, RP11-540B6.2, IGKV1D-17, RP3-378P9.1, RP11-572H4.1, RP11-48B3.2, ZNF123P, MTCO1P49, AC073143.1, RP11-63E5.1, MTND2P7, ASS1P11, CTD-2057J6.1, COPS5P1, RP11-678D18.1, PLCZ1, CLDND2, OR2F2, NENFP1, RP11-80I15.1, RP11-577N1.2, RP11-83M16.1, RP11-14C10.2, OR4K1,
TRPC5, RP11-434J24.2, SIGLECL1, AC139712.2, RP11-12D5.2, CICP8, JKAMPP1, RPS6P12, LDLRAD1, PHB1P17, HNRNPABP1, AF241726.2, FAM90A8, ARL13A, RP11-79L9.2, AC006133.7, CTD-2355J17.2, DNAJB5, RP11-170N16.1, OR4A11P, IGHVII-65-1, OR10S1, RP11-123C5.5, ZNF80, POU3F4,
RP11-748L13.2, RPL35AP, RP11-114M5.3, SOD1P2, RP11-19P22.7, RP11-366M4.17, LLNLR-271C9.1, CH507-236L23.4, RP11-598O8.1, RP3-378P9.2, AVPR1B, RHOXF2B, TEX38, ALPG, HIGD1B, RP11-435F13.2, ACTRT2, ITK, STX8, ARIH2, GAS2L1P2, IGKV2D-19, NPRL2, PRSS54, RP11-107P7.1,
OR55B1P, SLC39A2, RSL24D1P5, PYHIN5P, KCNJ13, RP11-402P6.9, RP11-435I3.1, SETP6, FAM47DP, TCP10L, AZGP1P2, SETP20, RP4-663N10.2, CTC-360J11.4, ST13P12, HCK, PRDX3P1, U82671.8, OR5W2, EPO, CH25H, RP11-11M20.2, ST13P10, CHD5, CDC42P4,
SLC22A24, TRAV17, RPL7P46, TTC16, OR1D2, RP11-308D16.1, RP11-66C24.1, RPS8P3, RPL35AP3, NPIPA5, IGHVII-49-1, RP11-456J20.2, RP11-640I15.2, RP11-476I15.6, AC127383.1, TATDN2, AC096579.13, KRTAP5-6, C16orf46, FOXD4L3, RP11-823P9.3, ZNF575, TCEA1P1, OPN1MW, MAPKAPK5P1,
SMTNL2, AC005229.7, RP1-202I21.3, RP11-1O7.1, PSMA2P1, SNX29P1, RP11-180P8.5, KRT82, KATNBL1P4, CFAP73, MRPS36P5, RPL12P8, TTC29, CTC-303L1.1, ACTL7A, FP325331.1, OR56A5, RP11-218D6.3, OR10A6, KB-1683C8.1, RHBG, DPRXP4, PARP12, HUNK, GAPDHP15,
NOA1, RPL21P6, OR1J4, FAM153CP, RP11-39H3.1, RP11-597A11.4, CINP, GXYLT1P1, RP11-347H15.5, CYP11B2, RP11-114M5.1, NF1P9, PPP1R2P6, RP11-142L1.3, CYCSP20, RP11-120J4.1, ZNF965P, PTPRH, HRK, RPL31P41, MS4A4E, OR13D3P, OR5W1P, CH507-145C22.2, AC008427.2,
OR5G5P, DIS3L2P1, MRPL2P1, CH507-154B10.3, RP11-216M21.8, ACOXL, SYNE1, DGKB, OR8A1, RPS2P1, SLITRK1, ARID3C, GAPDHP14, NYNRIN, TBX20, TCEAL7, HMGN2P21, CTC-471J1.10, MAP6, MRPL2, FUT2BP, ANAPC1P1, KRT3, ABHD17AP9, RP11-1166P10.6,
RP11-501C14.7, CNTN2, TRIM21, CCNY, EMC9, ZSWIM5P2, AC018463.5, RP11-344N17.12, OR8D2, STXBP6, TRBV9, SUPT20HL1, QRFP, SV2C, FAM90A28P, TRBV10-3, MTND4P8, RP11-388E23.3, EID2B, ASIP, PRAMEF34P, RP11-160N1.8, AXDND1, DBX1, RP11-690C23.3,
RP11-566K19.8, TPT1P8, RP11-757O6.7, GK2, CSPG4P13, GH2, SOX8, OR13J1, RP11-160C18.2, BMS1P16, RP11-93O14.1, TNIP3, JPH3, RP11-490K7.4, RP11-548K12.5, TNFRSF8, FFAR1, CFL1P8, SCN2B, HOXD8, RP11-415K20.1, DIRC3, FGD2, STOML1, STX18,
PRM3, RP11-440I14.4, ALG1L12P, OR4C7P, PITX3, CASQ2, SRRM4, RPL6P2, RP4-673D20.3, OR5H3P, ANKLE1, CDH16, MYO1H, REM2, HTR1A, LETM1P2, RP11-832N8.1, PPY, KCNV2, KRT18P14, SLC22A11, SLC5A11, RP11-12D5.3, AC016696.1, TSEN15P3
